Gene set: TE6
Species: Homo sapiens
Database: Harmonizome dataset CCLE Cell Line Gene Expression Profiles
Description: A immortal human esophagus-derived cell line cell that has the characteristics: Highly differentiated squamous carcinoma (esophagus), not transplantable to nude mouse.  A culture submitted to the Cell Resource Center for Biomedical Research was found to be contaminated with mycoplasma. Progeny were cured by Treatments with BM Cyclin and MC210. TKG0257 (Deposited from Tohoku Univ.). (Cell Line Ontology, CLO_0051376)
Set type: cell line
Association: gene-cell line associations by differential expression of gene across cell lines
Measurement: gene expression by microarray

High expression (340):
BRDT, C6orf136, CYP1A1, KRT10-AS1, KRT10, LOC100652770, LRRC8D, MRPS18B, ADH7, NUP107, MOV10, ABHD1, SMARCE1, GBP6, HORMAD1, LOC100506469, L2HGDH, DMAC2L, ASTE1, ABCF1, PIGH, MAN2C1, RHNO1, CAND1, RBMXL1,
KYAT3, YEATS4, YY1, SPARCL1, LRRC8B, CCT2, HAUS5, DMRT2, ADCY10, DHX36, LOC100507250, FLJ39080, GMPR2, EDC3, GLMN, MNAT1, PRPF40B, SLC35E3, DIS3L, SOX2, CNIH1, GPI, VCPKMT, CNOT2, CABYR,
SMURF1, EGF, TRMT5, GOSR1, ARTN, AGL, AQP4, PCDH19, NSRP1, ISCA2, SYNE2, PPFIA1, TMEM147, MAP4K5, WDHD1, MTHFD1, PGD, TRIM45, NUDT16, ESRG, DICER1, SIX4, GCLC, NRDE2, PDCD2L,
LRIG2, ZNF644, FBXL20, LOC100507424, DIPK2A, POLE2, ABCB6, TRIM39, SOST, JADE2, SPIDR, GLIS3-AS1, COX6B1, PI15, U2AF1L4, MRPS28, GBP1P1, FLG, PSMA3, SSRP1, ZNF570, ALDH6A1, CYP4F11, PELI2, ACTR10,
ZNF30, LOC285423, NEK9, SESN3, CDKN3, EXOC5, EXD2, CRISPLD1, FRS2, VANGL1, DSG2, FADD, JKAMP, IFT43, DMKN, LRRC28, FXR1, HEY1, CPSF2, MPI, NEMF, MISO1, SLC16A1, LRRC7, ADAM23,
PSEN1, RDH11, TTC5, LIN52, C12orf56, SLC2A12, BTBD7, HSD17B8, FANCM, ZNF556, DSC3, MARK3, LPAR3, FKBP3, CPA6, PARP2, NRTN, FRMD6-AS1, ANGEL1, CAD, KIF3B, CPAP, SUSD4, RBM42, EFCAB11,
LINC02877, SHANK2, CIMAP2, H2BC9, ZNF507, EIF5, PAPOLA, IGSF3, RPAP2, SAXO6, IGLV3-25, CDC7, BTBD8, ZNF571, RTRAF, PRR3, ERC1, TDH, GBA3, TRIM33, ZDHHC5, GAREM1, LOC145474, KTN1, ZNF146,
BAIAP2L1, SAV1, RASSF9, AKR1C1, KIAA0586, ZNF148, POFUT1, ARIH1, SDK1, SUPT3H, WARS2, TREML3P, FUT8, ZDHHC4, FGFR2, CTTN, LHX6, C14orf93, ADIPOR2, ZFYVE21, DNAAF2, DMRT3, FEM1B, CBR1, JPH1,
MTA1, THNSL1, BCAS2, SERPINB13, NMRAL2P, TM9SF4, CYP4F2, RPL4, ZNF223, RCCD1, SLC25A28, ZNF592, PTPN9, SMC4, ERG28, CINP, PALM2AKAP2, GPATCH1, MAGI3, PBX2, SPAST, PIK3R4, SLC7A8, PCNX1, NTRK2,
ZNF18, CPD, RCN2, EVA1C, CCDC77, CNTN1, DBT, MED1, STON2, GSTA1, SERPINI1, ULK3, ATP1A1-AS1, TTC14, PTPRZ1, TMEM266, IGF1R, CDIN1, NUDT17, WDR3, TARBP1, KRT15, LYSMD4, ATXN10, MS4A15,
CDK5RAP2, ALOX12P2, PHGDH, DDX20, DENND2C, MELTF-AS1, ZNHIT6, ALDH3A2, ZNF440, MYL12B, ABCC1, AP4S1, ALOX12B, SPATA20, EIF3K, DKFZp434L192, CPSF4, PDP1, GLS2, LRP1B, MFN1, ZNF302, TXNRD3, IFI27, PPM1A,
DDX24, ABCA13, SOX21, COQ6, ZNF572, TRIM4, KCTD15, SLC30A3, PCCB, AOC3, ZKSCAN5, CGRRF1, GPHN, SNHG10, ZNF410, FKRP, WDR89, TMED10, METAP1, ETFA, TUBBP5, FOLH1, DCAF5, CALN1, EFR3A,
SLC25A36, FBXO22, KRT6C, CLCC1, OXA1L, TRPM3, ZNF784, BLMH, ZNF639, LTO1, DIAPH2, ZBED8L, ZNF839, PKN2, AKR1B10, KLHDC2, TTBK2, RNF175, NOVA1, SEC62, HSPA4, PIGF, FKBP4, LOC100131564, RYK,
CHCHD6, ZNF233, ZNF337, ZNF74, MSL1, ADH5, TRAPPC8, PTGFRN, WNK1, IGFLR1, CSDE1, CHRM3, ATXN3, TMEM216, SLC52A1

Low expression (200):
MANF, GNB2, LOC100506406, ZC3H15, ZNHIT1, NLRP4, PRDM4, MAP1LC3B, MESP2, MGRN1, RAB35, FAM89B, P4HA3, GATC, LOC100506679, LRRC27, GSG1L, FCN3, NMRK1, THAP5, TOLLIP, SLC5A9, NLRP13, RLN3, ITGAV,
CYB5R1, SPATA16, AQP5, BEND2, NT5C1B, AP1S1, PYDC1, ZNF800, SVIP, AP4M1, ENKD1, CBLL1, MOB2, HTR1D, VPS29, SGCD, NPM2, PODN, TIMM10B, IL10RA, PNPLA8, C16orf86, SRARP, TRAPPC14, LRRC37A5P,
CCL28, ARMC10, MACO1, TCF15, LOC100506258, LRWD1, LOC286437, CDK19, ATP6V0D1, CAPZA2, GUK1, CRCP, CFAP70, MYOM3, TMEM248, TRAV12-1, LILRB1, TASL, GLRA1, OR10A3, MEPCE, PLEKHG7, NSMCE1, BRK1, INSL3,
DOK2, PHC2, TATDN2, NXPH1, LIMS2, STX4, CHMP1A, RINT1, ADAMTS20, LOC200772, FGF16, COG5, DIO3OS, PLG, REG3G, GJC2, FGF4, PTPN5, TMEM127, FUT9, ASIC2, POP7, PLEKHA8P1, MYLK4, GCC1,
PEBP1, TBX5, FAM3D, THUMPD1, PMPCB, ALDH7A1, KIAA2013, PSMC2, ARHGDIA, SMU1, MXD4, TSPAN32, POLR2J, TREM1, AP5Z1, KRTAP3-3, NGB, PTP4A2, SLC25A14, SLC1A2, CHPF2, ORC5, GPAT4, CMTM1, TMEM222,
CD7, COMMD9, GATA5, DNAJB13, C2CD2, DNAJB9, POLR1G, HEPACAM, CAP1, IL12RB1, PIWIL4, CCR2, LOC440704, C2CD2L, POLR3H, PIANP, IGFL1, CLCN7, MFSD12, ATG12, INSRR, BSND, NMUR1, LRRTM4, TMEM105,
CCN6, CYP2W1, LOC100506526, TCTA, APOBEC3A, DELEC1, CTIF, CSRNP1, ATG2A, SEC61B, TPPP3, FRMD8, ZPLD1, LOH12CR2, ANKRD54, ST8SIA3, PRM2, GTF2H1, ST18, CAB39, TBC1D10B, GOSR2, ARLN, SLC66A1LP, LRRC2,
TMUB1, PLIN5, ZNF83, URM1, VNN2, CRIP3, LTK, FPGS, FGF20, NBEA, ZNF3, ZC3H12D, MMD, CNN1, ARMH1, MCAT, C4orf46, PNMA3, FBRS, SYNPO2, SIGLEC9, ELOB, CTRC, GNA14, LGI3
